Curated Gene Ontology annotations of one organism
Evidence codes: ISS sequence or structural similarity

negative regulation of apoptotic process (biological process, GO:0043066)
- Q0PPT0 (Leptin): involved in, ISS

positive regulation of estradiol secretion (biological process, GO:2000866)
- Q0PPT0: involved in, ISS

positive regulation of female gonad development (biological process, GO:2000196)
- Q0PPT0: involved in, ISS

positive regulation of luteinizing hormone secretion (biological process, GO:0033686)
- Q0PPT0: involved in, ISS

positive regulation of progesterone secretion (biological process, GO:2000872)
- Q0PPT0: involved in, ISS

cytoplasm (cellular component, GO:0005737)
- rpl15 (Large ribosomal subunit protein eL15): located in, ISS

cytoskeleton (cellular component, GO:0005856)
- Q6WG35 (Beta-actin): located in, ISS

dense body (cellular component, GO:0097433)
- Q6WG35: located in, ISS

focal adhesion (cellular component, GO:0005925)
- Q6WG35: located in, ISS

plasma membrane (cellular component, GO:0005886)
- Q6WG35: located in, ISS

Organism: Mylopharyngodon piceus
